Compound: WAY-100635
Species: Homo sapiens
Database: DSigDB
Evidence: PubChem bioassay activity

Targets (2):
- CYP3A4 (cytochrome P450 family 3 subfamily A member 4): Potency 3.9811 uM
- HTR1A (5-hydroxytryptamine receptor 1A)
